Organism: Sus scrofa
Source: Gene Ontology annotations
Aspect: biological process
Evidence codes: IDA direct assay; IEA electronic annotation

Genes annotated directly (1):
- DGKA (diacylglycerol kinase alpha): involved in, IDA PMID:23949095; IEA

Genes annotated directly: involved in, IEA (4):
DGKQ, DGKI, DGKD, DGKG

GO term: lipid phosphorylation
The process of introducing one or more phosphate groups into a lipid, any member of a group of substances soluble in lipid solvents but only sparingly soluble in aqueous solvents.
Identifier: GO:0046834
Parent terms: is a phosphorylation; is a lipid modification
